# barbed-end actin filament capping

Organism: Schizosaccharomyces pombe
Source: Gene Ontology annotations
Aspect: biological process
Evidence codes: IBA biological aspect of ancestor; IDA direct assay; IEA electronic annotation

The binding of a protein or protein complex to the barbed (or plus) end of an actin filament, thus preventing the addition, exchange or removal of further actin subunits.

Genes annotated directly (4):
- acp1 (F-actin-capping protein alpha subunit): involved in, IDA PMID:15743909; IEA; IBA
- acp2 (F-actin-capping protein beta subunit acp2): involved in, IDA PMID:15743909; IEA; IBA
- cdc12 (cytokinetic formin Cdc12): involved in, IDA PMID:12796476
- twf1 (twinfilin): involved in, IBA

Identifier: GO:0051016
Synonyms: barbed-end actin capping activity; barbed-end F-actin capping activity; plus-end actin filament capping activity; plus-end F-actin capping activity
Parent terms: is a actin filament capping
